# RUNX2 (RUNX family transcription factor 2)

Organism: Homo sapiens
Source: ChEA3, GTEx co-expression library
Content: the 300 genes whose expression follows the factor's most closely across GTEx samples

Co-expressed genes (300):
IGF2BP2, MME, TRAM2, VGLL3, PTGER2, ADAM10, IKBIP, PAPPA, MYOSLID, SWINGN, GPX8, COL6A3, CLEC11A, CCBE1, CD109, TMEM119, WNT5A, LINC01204, DIRC1, LINC02454, ADAM9, FAP, FZD2, COL1A2, CNN2,
TWIST2, MIR4435-2HG, NABP1, DKK1, LINC01111, RCN3, SLC1A5, FRMD6, STEAP1B, SNAI2, LINC00619, RUNX1, CKAP4, SLFN12, INSYN2B, HS3ST3B1, PCOLCE, BAX, TRAM1, PCDH18, COL5A2, KDELR3, GCNT1, EPG5, DSE,
OPN3, CTHRC1, LINC01117, KCNK2, LASP1, NCSTN, LINC00517, XPC, LOX, HIF1A, OR7E12P, GDF5, DPYD, ULBP3, RCN1, RECK, CYTOR, STEAP1, SRGAP1, RPSAP52, HOXC8, TPM4, LINC00525, HMGA2, STXBP5,
LINC02015, LINC01426, TWIST1, LNCTAM34A, HPS3, ADM, ANXA2, ADAMTS2, RFX8, MIR199A2, TOR1A, PODNL1, LINC01960, OLFML3, ADPGK, SLC35B2, SBF2, P3H1, TRIM38, LINC00968, ULBP1, GALNT5, PLAG1, ASAP1, IFNE,
ADCY7, GAS6-DT, FOXD1, CRACR2A, RAI14, ABL2, NT5E, PRR16, OR1Q1, YIPF5, CTSC, HTR7P1, MMP14, PCDHGA11, TICAM2, HOXC6, IGF2BP3, COL1A1, FBN1, ZNF281, GLB1, FBN2, FKBP10, LOXL2, ADAMTS6,
GREM1, PCDHGB4, EVA1B, MYOF, ADAM17, KLHL9, PTGFR, CALU, AZI2, OR1J4, EIF2AK4, EXT2, SNX6, DSEL, LINC00941, HS3ST3A1, PLOD3, COLGALT1, ASCC3, C1QTNF6, MIR4527HG, TNFRSF10D, GLMP, LINC01787, PTX3,
PARP4, TMX3, THBS1, AGAP2-AS1, TGIF1, GPR176, ALDH1L2, TMSB10, PSG1, BCL2L2-PABPN1, CCN4, ARPC5, SEPTIN11, ERLIN1, TNPO1, SLC25A24, MIR635, KIRREL1, SLC35B3, COPB1, TAF1B, HERC4, JDP2, NOTCH2, EDA2R,
LINC02257, CYP19A1, MDM2, TXNDC12, MIR221, CHEK2, EMP3, IFI16, GANAB, OR10V2P, TRIM56, GOPC, FN1, ADAM12, COL12A1, LINC01119, PPP1R18, LINC00519, CDC42EP3, BRIX1, STK38, PSG5, LINC01085, HIF1A-AS1, CITED2,
CDH11, FXYD5, LINC00607, HOXC-AS3, NUFIP2, SPIN2A, MXRA8, MAN2A1, ANXA5, ALDH3B1, WIPI1, ACAP2, SMCR8, RPL13AP20, C6orf120, ZNF215, REST, APAF1, WASHC4, DPP4, SNAPC1, ZC3HAV1, S100A6, LINC00960, TMEM50A,
DOK1, FAM111A-DT, SNX18, ARHGAP24, SP140L, RP2, S100A5, ERI1, HFE, CMKLR2, TNPO1-DT, LINC01465, ZNF217, LINC00601, PRIM2, LINC02915, CPD, C14orf119, DCBLD2, NUMB, GXYLT1, CHML, RAB32, BICC1, SLC38A2,
PIGB, HOXC-AS2, PLOD1, WASHC5, FGF5, NECTIN3, SPTLC1, ATG7, SPOCD1, GNB4, RASA2, SH3BP4, ZNF701, APCDD1L-DT, CHPF2, TANK, MAML2, CLIC1, MGAT2, CCDC80, CSNK1G3, UBE2Z, OR1J2, GTF2H2C, ELF4,
CHST2, TGFBI, RYBP, RNASEL, NID2, WASHC2C, ERGIC1, ACBD3, POLH, DUSP10, IGF2R, OS9, PRRC1, TMX1, DGCR11, FANCB, CUL4B, RBM43, SLC9D1, UTP25, GPX7, LINC00595, PSMD5, LGALS1, RHBDD1
